# Longevity

Organism: Homo sapiens
Source: Enrichr library PhenGenI Association 2021
Set type: genes mapped to variants associated with a trait
Resource: https://www.ncbi.nlm.nih.gov/gap/phegeni

Genes (326):
ABCC4, ABCC8, ACAA2, ADAMTS1, ADCYAP1, ADGRD1, ADGRE5, ADGRL1, ADGRL4, AKR1B15, AKR1C2, AKR1C3, AKR1D1, ALDH7A1P2, ALDH9A1, ANAPC4, ANK2, ANKRD20A9P, ANKRD27, ANKRD28, ANKRD30BP1, ANKRD33B, APOC1, APOE, ARHGAP42,
ARSA, ASIC2, ATF1P1, ATP13A1, ATP5MFP3, ATRIP, ATXN7L1, BDH1, BEND4, BICRA, BIN1, BIN2, C1QTNF5, C1QTNF7, C6orf118, CA8, CADM2, CAMK4, CARS1, CBLB, CCSER2, CD226, CD274, CD3E, CDH4,
CDNF, CEMIP, CH25H, CHLSN, COL26A1, COL4A1, COL5A1, CPEB2, CPS1-IT1, CRYBG1, CSMD1, CSN1S2BP, CSRNP3, CTTNBP2, CYCSP17, CYP51A1, CYYR1, DACH1, DCC, DLG1-AS1, DLK1, ECHS1, EIF4A1P12, EIF4EP1, ERBB4,
EYA1, FAM13A, FAM13B, FASTKD2, FCF1P3, FEM1AP2, FGF7P2, FMO9P, FTH1P21, GABRB3, GBP6, GCC1, GLIS3-AS1, GNG5P1, GPATCH1, GRHL2, GRIA1, GRID2, GRIK2, GRIN2B, GUCY1A2, GYPC, HACL1, HMGB1P41, HMGN1P23,
HNF1A-AS1, HNRNPKP3, HORMAD2, HTT, ID4, IL6, IL6RP1, INSC, IQCE, IREB2, KSR2, LEFTY1, LGMNP1, LIF, LIMCH1, LINC00299, LINC00317, LINC00378, LINC00520, LINC00523, LINC00702, LINC00858, LINC00963, LINC00970, LINC01108,
LINC01248, LINC01249, LINC02694, LINC02907, LINC02913, LINC02915, LOC100506929, LOC100631378, LOC101927414, LOC101927697, LOC101929863, LOC285484, LONRF2P1, LPA, LRP1B, LRRC4C, LRRC75A, LSM8, MAD1L1, MAP3K20, MAP3K20-AS1, MAPKAP1, MATN4, MED6P1, MFRP,
MGAT5, MGST3, MINPP1, MIR3169, MIR3180-4, MIR4270, MIR4679-1, MIR573, MIR6078, MIR7160, MIR8060, MIR8082, MOCS3P1, MPZL2, MRPS35P1, MRPS36P1, MSANTD1, MTA1, MTHFD2P5, MTRNR2L12, MUC22, MYT1L, NAV2, NCAM2, NCKAP5,
NEK5, NFIA, NFYAP1, NLGN1, NPIPA5, NPY, NRDE2, NRP1, NRXN1, NTHL1, NUDT15P1, OR7E31P, OTX2P1, PAG1, PALS2, PAMR1, PARVB, PCLO, PCNAP4, PCSK5, PDCD1LG2, PDE10A, PDGFC, PELI2, PEX12P1,
PFKM, PGBD4P8, PHLPP1, PKD1L2, PKD2L1, PLG, PLXNB2, POLDIP3, PPARGC1A, PRICKLE2, PRIM2, PRR18, PSD3, PSORS1C1, PYCR2, QKI, R3HDM2P2, RABEPKP1, RARB, RBFOX2, RBM47, RBMS3-AS2, RCC2P3, REEP5, RETREG1,
RIMBP2, RN7SKP10, RNA5SP279, RNU12, RNU5B-5P, ROBO2, RPA2P3, RPA3, RPL11P3, RPL12P33, RPL23P3, RPL26P3, RPL29P17, RPL30P7, RPL31P36, RPL5P19, RPL6P17, RPL7L1P1, RPL9P23, RPS10P17, RPS14P10, RPS26P38, RPS27P10, RPS2P30, RPS3AP51,
RPS6P20, RPS6P21, RPS6P4, RPSAP7, RUFY3, RYR3, SCN2B, SDAD1, SERF1AP1, SERPINB9P1, SFI1, SHANK3, SHFL, SHISA3, SHLD1, SLC1A1, SLC22A1, SLC34A2, SLC35F2, SLC38A10, SLN, SMAD7, SMARCA2, SMUG1P1, SNPH,
SNRPEP5, SNX29, SOCS5P2, SOX6, SP110, SPOCK1, SRP19, SSTR3, STK24, STON1-GTF2A1L, SUSD1, SVEP1, SYT16, TBC1D22A, TCERG1L, TCP10L2, TERF1P3, TGFA, TGFBR2, TLK2, TMSB4XP8, TMTC1, TOMM22P6, TOMM40, TOP3A,
TRC-ACA1-1, TRIL, TRPM3, TSC2, TSG1, TSPAN8, TWSG1, UMAD1, UNC93A, UVSSA, VPS13A, VPS13A-AS1, VWA5A, WDR72, WNT8A, WRN, YES1, YLPM1, ZCCHC2, ZCCHC4, ZFYVE28, ZNF101, ZNF277, ZNF287, ZNF516,
ZNF800
